Set: PMC10916191__F8
Species: Homo sapiens
Database: Harmonizome dataset PFOCR Pathway Figure Associations 2024
Description: Working model of lipid synthesis induces by PPAR and cell cycle regulation in GCs after MLN4924 treatment (Pathway Figure Optical Character Recognition, )
Study: PMC10916191
Link: https://pfocr.wikipathways.org/figures/PMC10916191__F8.html
Set type: pathway
Association: protein-pathway associations extracted from figures in published literature
Measurement: association by literature curation

Genes (10):
- ACSS2 (acyl-CoA synthetase short chain family member 2)
- BAX (BCL2 associated X, apoptosis regulator)
- BCL2 (BCL2 apoptosis regulator)
- CCND1 (cyclin D1)
- CD36 (CD36 molecule (CD36 blood group))
- CDK4 (cyclin dependent kinase 4)
- CDK6 (cyclin dependent kinase 6)
- EBP (EBP cholestenol delta-isomerase)
- FASN (fatty acid synthase)
- PCNA (proliferating cell nuclear antigen)
